Organism: Homo sapiens
Source: ChEA3 tissue library, brain
Content: genes co-expressed with the factor in samples of this tissue

Co-expressed genes (300):
OR8B9P, AC078899.4, CD300LB, SLED1, MB21D2, NFYA, AC006077.4, NUTM2G, ADAM10, LDHAL6CP, HMGB1P47, NBEAL1, LSM12, FCRL3, PPP6R3, RNF217, CKAP5, UBA6, TET1, ANKRD20A19P, CSNK1A1, ARID2, HIF1A, ZNF675, ZNF292,
TRA2A, WNK3, RP4-635E18.9, PDS5B, NPAP1, EIF4E, IQCF3, SEC22B, GNG5B, TIMCCP1, SBNO1, REEP3, TMEM182, ARHGAP15, SSR1, RDH16, CRYZL1, KDM7A, GPR78, ZNF286A, CTD-3187F8.7, FNIP1, PCMTD1, SETD2, BRAFP1,
DENND4C, SSX6P, CCDC14, MARCHF6, ZMYM2, INTS6, LCLAT1, LINC02898, AASS, TMEM41B, CHD1, RP11-484L7.2, FAM117B, U2SURP, XKR3, DDAH1, SOX11, GSPT1, ACSM2A, IL2RA, CALU, RP11-432M8.12, DAAM1, PCM1, RP11-572P18.1,
ORC4, NKAIN1P1, IGDCC4, KRTAP13-2, XKR5, C12orf60, OR5S1P, ANKRD10, FCER2, OR51A3P, FUBP1, WSB1, HTN3, RIMKLB, TMEM33, ANKRD13C, ZNF117, NSMAF, SNRPEP10, PHIP, KIF20B, ATRX, TIGD1, SAR1A, SRSF6,
RP11-404P21.8, KCNE4, BAZ2B, SCART1, LECT2, ARID1B, BTAF1, MAPK1IP1L, API5, GALR1, ZSCAN30, DOCK11, RP11-749H20.3, TIA1, CAPZA1, ADNP, TOR1AIP2, CFAP69, SLC5A1, ZNF518B, ETNK1, SLC35F5, CCNG1, AL672296.1, CTD-3187F8.12,
THRAP3, MORC4, KLHL28, PDE6A, POGZ, C18orf54, SBF2, RP11-1023L17.1, REV3L, RP1-76C18.1, GNAI3, CHD9, JMJD1C, UGT1A7, DOCK7, CD180, ELOA2, G2E3, DNAJC10, AL365202.1, EIF3I, RP11-157L3.11, POTEC, PATE4, WDR48,
CABP4, SKIC3, REXO1L6P, MYPN, KANSL1L, ZNF532, PARP15, KDM5A, TRIM33, CYSLTR1, CA5B, BIRC6, TAOK1, ACTR3, MATR3, RPS2P45, TASOR, MMS22L, ZNF670-ZNF695, ZNF780A, KLHL24, ABCC9, CHRM5, NRP1, NKX2-1,
LRP6, DPYSL2, FSIP2, AEBP2, CEP192, ASPM, FIGN, ZSWIM6, POLR2B, AKR1B15, BUB1, SLFN12L, DLX2, TPH2, SHPRH, PAFAH1B2, CHP1, RFX3, ZNF644, ZBTB10, HTN1, DNAJB7, TMEM209, PCDHA4, CYP7A1,
ECT2, ELOA3BP, TNKS2, SLC38A2, MED13, GPATCH2L, WHAMMP3, DELEC1, ABCE1, UGGT2, COPB1, ZNF638, RP11-646I6.3, CNOT9, FMO5, HSD17B7, PSMC6, BIRC2, ZNF711, GPBP1, NECTIN4, SHC4, HBP1, FNBP1L, HAT1,
RC3H1, ZNF254, TRPM7, CENPE, IKZF2, EYS, NOX5, CAPZA2, FBXW2, BZW1, MYOM3, USP34, ZNF207, AC104534.3, ASTN2, MAP3K2, GTF2IP7, CTD-2542C24.3, ALG10B, LCORL, HLTF, RAP2C, RP3-449O17.1, NUP43, TECRL,
DDX6, GPC6, EIF2S3, PPP1CB, CTNND1, PHTF2, TAS2R63P, APELA, GCSAML, PAPOLG, APOL4, RPAP2, NHSL1, TFPI, REST, PCMTD2, AQR, C9orf152, FAM111A, EIF4G2, PPIP5K2, PAPOLA, GOLGA6L9, P4HA1, WDPCP,
DPH6, INSL6, PKD1L2, TBL1XR1, SMCHD1, STT3A, CCDC9B, RP11-368M16.3, TDRD1, ZSCAN29, BRWD3, BMS1P2, TMEM212, CTD-2568A17.1, TBC1D32, C6orf62, KDM5B, C8orf34, TBC1D23, PELI2, SNRPGP10, RP11-153M7.3, SPDYE16, ALPK1, RANBP2

Transcription factor: NCOA3 (nuclear receptor coactivator 3)
